# PMC9730246-Table 7.xlsx-DEX Val down-Upstream Regulator

Organism: Homo sapiens
Source: Enrichr library Rummagene signatures
Set type: gene sets mined from supplementary tables of open-access papers
Resource: https://rummagene.com/

Labelled down (216):
AGPAT3 RNASEH2A YAP1 EP400 NUMB CREBBP FAM168A SCN10A PCLAF IFNL2 ZBTB17 PTGES2 TRIM24 CYP1B1 POLA2 ID3 CD164 ZYG11A DNM1L H2AZ1 TNFSF13B CHRNA5 CELF1 IL19 DMAP1
TOX CDK1 ADRA1D SYN2 GPI RBL1 MITF CASR AGO3 IFNA14 ARHGEF7 PABIR1 VEGFC CLEC2D PPIF HSPB1 E2F7 ZNF598 STXBP4 ITGB1BP1 YY1 IL6 CEBPB DNMT3A PDK1
FZR1 RB1 ASCL2 CTSG IL31 PRPH IFNA13 SNX6 CCNE1 CYP24A1 NONO YY1AP1 STAMBP SIX2 TLX1 SYN1 WWP1 IFNA1 RBFOX2 CCND1 RACK1 CSF3 IL15 CDC14A NAB1
NNMT MCM2 RBM24 MCM3 CD28 RECK CDK4 FOXL1 USP2 SMOC2 PML PIM1 ATP7B STAT6 COPS6 NGLY1 TREX1 NAE1 MYBL2 TCF4 CD40LG PLCD4 SKP2 CKAP2L E2F4
IFNAR2 GPBP1 RC3H1 ID2 HMGN5 IL10 HGF DYRK1A GON4L IFNA10 AGO4 IFNL1 KDM5B SMARCB1 IRF5 ZAP70 NUP153 TMEM106B PNPT1 IRF3 IFNA16 CDC20 TBX2 SATB1 MAX
CDC27 IFNA5 IRF2 EP300 SIRT2 SUMO2 BRD2 FOXD3 CDC7 KITLG COPS7A ZYG11B IFNA8 ALOX15B KRIT1 UCHL1 IFNL3 CKS1B VDR RBFOX1 CSF2 IFNA6 CDKN1A IFNA4 RARA
IFNG FOXM1 IRF7 ZG16B DNMT3B E2F8 JAK1 IFNA7 CD70 SOX11 LIN9 PRL LDLR PAIP2 CNOT7 E2F2 LBH NR1H3 DGKD SHH IFNA17 TCF3 NRAS CNOT6L CGAS
COPS3 IL17F EPO USP15 NKX2-3 COPS7B MFAP5 TASP1 TLR3 FOXO3 CDC23 SOX4 IGF2 RNASEH2B PNRC1 ZNF366 ADRA1A FOXN3 EVL IFNA2 DUSP1 RHOJ IFNA21 ESR2 CCNF
BHLHE40 IRF1 E2F1 ELAVL1 KLF3 DBT AREG DACH2 DUSP11 PIK3CA CYP51A1 COPS5 H2BW1 CDKN2A E2F3 TPH1

Study: PMC9730246
